# NAD+ kinase activity

Organism: Sus scrofa
Source: Gene Ontology annotations
Aspect: molecular function
Evidence codes: IBA biological aspect of ancestor; IEA electronic annotation

Catalysis of the reaction: ATP + NAD+ = ADP + H+ + NADP+.

Genes annotated directly (2):
- NADK (NAD kinase): enables, IEA; IBA
- NADK2 (NAD kinase 2, mitochondrial): enables, IEA; IBA

Identifier: GO:0003951
Synonyms: NAD kinase activity
Parent terms: is a kinase activity; is a phosphotransferase activity, alcohol group as acceptor
